# regulation of defecation

Organism: Sus scrofa
Source: Gene Ontology annotations
Aspect: biological process
Evidence codes: IEA electronic annotation; ISS sequence or structural similarity

Any process that modulates the frequency, rate or extent of defecation.

Genes annotated directly (1):
- GHSR (growth hormone secretagogue receptor): involved in, IEA; ISS

Identifier: GO:2000292
Parent terms: is a regulation of digestive system process; is a regulation of excretion
Regulates: regulates defecation
